Organism: Homo sapiens
Source: Harmonizome dataset TargetScan Predicted Nonconserved microRNA Targets
Set type: microRNA
Association: target gene-microRNA associations predicted using nonconserved miRNA seed sequences
Measurement: association by computational motif search

Genes (69):
RECK RUNDC3B TTLL5 TRIM38 ZNF853 KCNMB2 KANSL3 OSMR AVP TGFBI MDGA1 CLMN MPZ RCC1L SPIRE1 SLC6A17 HOXA13 GAREM2 DNAJC18 SHANK3 TSPEAR BRD4 CALML3 GPR62 GYS1
ADCY9 AMPD2 SEMA3F PRELID2 BORCS8 ZFAND3 ST6GAL2 CDYL2 SLC11A2 ATP2B4 MTNAP1 HEPHL1 SMPD4 TBL1X RAB31 MYORG C1QTNF9 CEP162 CACNA2D2 PRDM9 C5orf15 UVRAG FAM149A PCDH17 NHLH2
CNST PTCHD1 PRDM7 USH1G APBB2 LRCH4 SLC13A4 ST6GALNAC3 IL20RB OTUD5 PTPRZ1 ADCY1 SIGLEC8 SGO1 BACE2 KCNQ4 ELAPOR1 RPS28 HAPLN3

Set: hsa-miR-4730
Link: http://www.targetscan.org/cgi-bin/targetscan/vert_70/targetscan.cgi?mirg=hsa-miR-4730
